Organism: Homo sapiens
Source: Alliance of Genome Resources disease annotations
Evidence codes: IAGP association of genotype and phenotype

Associated genes (1):
- H19 (H19 imprinted maternally expressed transcript): implicated, IAGP PMID:34077009

Further genes annotated to more specific terms (21):
- ABCB1 (ATP binding cassette subfamily B member 1)
- CCL20 (C-C motif chemokine ligand 20)
- CCL26 (C-C motif chemokine ligand 26)
- CCR6 (C-C motif chemokine receptor 6)
- CD274 (CD274 molecule)
- CDKN2A (cyclin dependent kinase inhibitor 2A)
- CDKN2B (cyclin dependent kinase inhibitor 2B)
- CLU (clusterin)
- FAS (Fas cell surface death receptor)
- GPX3 (glutathione peroxidase 3)
- HAVCR2 (hepatitis A virus cellular receptor 2)
- HIF1A (hypoxia inducible factor 1 subunit alpha)
- HLA-DQB1 (major histocompatibility complex, class II, DQ beta 1)
- IL18 (interleukin 18)
- IL4 (interleukin 4)
- IRF4 (interferon regulatory factor 4)
- PRDM1 (PR/SET domain 1)
- RC3H1 (ring finger and CCCH-type domains 1)
- SOD2 (superoxide dismutase 2)
- STAT3 (signal transducer and activator of transcription 3)
- STAT4 (signal transducer and activator of transcription 4)

Disease: mature T-cell and NK-cell lymphoma
A T-cell non-Hodgkin lymphoma that has material basis in mature T lymphocytes and natural killer cells.
Identifier: DOID:0050743
Synonyms: mature T-cell and natural killer cell lymphoma; NK-T cell lymphoma
Parent terms: is a T-cell non-Hodgkin lymphoma
Child terms with annotated genes: peripheral T-cell lymphoma (15); nasal type extranodal NK/T-cell lymphoma (6)
